twohit
Homo sapiens, Harmonizome dataset GeneRIF Biological Term Annotations

Set type: biological term
Association: gene-biological term associations from literature-supported statements describing functions of genes
Measurement: association by literature curation

Genes (10):
EREG, PRKN, SEMA3B, LTF, MTOR, TSC2, RB1, TSC1, WT1, KRIT1
